Organism: Homo sapiens
Source: CellMarker 2.0
Tissue: Lung
Condition: normal

Marker genes (7):
- ABCA3 (ATP binding cassette subfamily A member 3): single-cell sequencing (PMID 27942595)
- LPCAT1 (lysophosphatidylcholine acyltransferase 1): single-cell sequencing (PMID 27942595)
- MUC1 (mucin 1, cell surface associated): reported as KL-6; experiment (PMID 12959931)
- NAPSA (napsin A aspartic peptidase): single-cell sequencing (PMID 27942595)
- SFTPB (surfactant protein B): single-cell sequencing (PMID 27942595)
- SFTPC (surfactant protein C): single-cell sequencing (PMID 27942595)
- SLC34A2 (solute carrier family 34 member 2): single-cell sequencing (PMID 27942595)

Cell type: Lung epithelial cell, Lung
Cell Ontology: CL:0000082
Papers: Elevation of KL-6, a lung epithelial cell marker, in plasma and epithelial lining fluid in acute respiratory distress syndrome. American journal of physiology. Lung cellular and molecular physiology 2003 (PMID 12959931) | Single-cell RNA sequencing identifies diverse roles of epithelial cells in idiopathic pulmonary fibrosis. JCI insight 2016 (PMID 27942595)
